histone deacetylase binding (GO:0042826)
Rattus norvegicus, miEAA, GO Annotations indirect mature

microRNAs (32):
rno-miR-16-5p, rno-miR-7a-5p, rno-miR-182, rno-miR-93-5p, rno-miR-21-5p, rno-miR-146b-5p, rno-miR-25-3p, rno-miR-26b-5p, rno-miR-7b, rno-miR-1-3p, rno-miR-124-3p, rno-miR-433-3p, rno-miR-34a-5p, rno-miR-29b-3p, rno-miR-146a-5p, rno-miR-503-5p, rno-miR-206-3p, rno-miR-30b-5p, rno-miR-133a-5p, rno-miR-30a-5p, rno-miR-135a-5p, rno-miR-29a-3p, rno-miR-30c-5p, rno-miR-322-5p, rno-miR-181a-5p,
rno-miR-9a-5p, rno-miR-203a-3p, rno-miR-145-5p, rno-miR-132-3p, rno-miR-351-3p, rno-miR-31a-5p, rno-miR-350
